GO term: ciliary basal body
Species: Bos taurus
Database: Gene Ontology annotations
Description: A membrane-tethered, short cylindrical array of microtubules and associated proteins found at the base of a eukaryotic cilium (also called flagellum) that is similar in structure to a centriole and derives from it. The cilium basal body is the site of assembly and remodeling of the cilium and serves as a nucleation site for axoneme growth. As well as anchoring the cilium, it is thought to provide a selective gateway regulating the entry of ciliary proteins and vesicles by intraflagellar transport.
Identifier: GO:0036064
Synonyms: cilial basal body; cilium basal body; kinetosome; microtubule basal body
Parent terms: is a microtubule organizing center; part of cilium
Child terms with annotated genes: kinociliary basal body (2)
Aspect: cellular component
Evidence codes: IBA biological aspect of ancestor; IEA electronic annotation; ISS sequence or structural similarity

Genes annotated directly (14):
- FANK1 (fibronectin type III and ankyrin repeat domains 1): located in, IEA; ISS
- ATXN10 (ataxin 10): located in, IEA; ISS
- CIBAR2 (CBY1 interacting BAR domain containing 2): located in, IEA | is active in, IBA
- IFT80 (intraflagellar transport 80): is active in, IEA
- RILPL1 (Rab interacting lysosomal protein like 1): located in, IEA | is active in, IBA
- ARMC9 (armadillo repeat containing 9): is active in, IBA | located in, IEA; ISS
- CDK10 (cyclin dependent kinase 10): located in, IEA; ISS
- BLOC1S6 (biogenesis of lysosomal organelles complex 1 subunit 6): is active in, IEA
- TTLL4 (tubulin tyrosine ligase like 4): is active in, IBA; IEA
- CCDC57 (coiled-coil domain containing 57): is active in, IEA
- TTLL9 (tubulin tyrosine ligase like 9): is active in, IBA; IEA
- GAS2L2 (growth arrest specific 2 like 2): colocalizes with, IEA
- CEP41 (centrosomal protein 41): located in, IEA; ISS | is active in, IBA
- ODF2L (outer dense fiber of sperm tails 2 like): located in, IEA; ISS | is active in, IBA

Genes annotated directly: located in, IEA (90):
RPGR, CETN2, SPAG5, MKS1, KIFAP3, IFT122, MPHOSPH9, SAXO4, IFT74, ARL2BP, PTPN23, CEP250, MAPK15, PSMB4, C2CD3, B9D1, WRAP73, DAAM1, RPGRIP1L, ALMS1, TUBG1, EFHC2, STIL, CDC45, DRC2,
HDAC6, SSX2IP, CEP131, WDR35, AKT1, EVC, CFAP410, CCDC88A, CCDC178, DLG5, SEH1L, AHI1, JADE1, POC1B, TTBK2, USH2A, CFAP90, CNTROB, ERC1, KIF20B, PKHD1, DRC10, CCDC81, CEP78, AGBL2,
SPATA7, ARHGAP35, SPACA9, NIN, CIMIP2A, CEP43, MKKS, TOGARAM1, CEP350, CEP89, RUVBL1, CPAP, GLI2, BBS2, CETN4, CBY1, CAMSAP2, RP2, HAUS3, CEP170, CETN3, WDR11, SCLT1, TOPORS, FAM184A,
LUZP1, INTU, IFT52, BBIP1, CCDC146, USH1G, CCDC61, CROCC, FAM161A, LRRC45, NEDD9, ALPK1, DYNC2I2, RABEP2, PKD2

Genes annotated directly: is active in, IBA | located in, IEA (16):
BBS7, CEP63, CFAP157, CFAP263, DZIP1, FBF1, IFT140, IFT20, IFT54, IFT56, IFT88, NEDD1, PCM1, RTTN, SAXO1, TAPT1

Genes annotated directly: located in, ISS (13):
DAW1, CYLD, NME7, RAB28, RAB8A, CSNK1A1, B9D2, IFT57, C15H11orf97, MLF1, EZR, AURKA, ENKD1

Genes annotated directly: is active in, IBA (10):
BBS4, CCSAP, CIBAR1, DZIP1L, FBXW8, LOC617486, RILP, RILPL2, TTLL1, TTLL6

Genes annotated directly: is active in, IBA | located in, ISS (8):
- TBC1D31 (TBC1 domain family member 31)
- ENTR1 (endosome associated trafficking regulator 1)
- POC1A (POC1 centriolar protein A)
- CIMAP3 (ciliary microtubule associated protein 3)
- CFAP126 (cilia and flagella associated protein 126)
- DRC4 (dynein regulatory complex subunit 4)
- ODAD3 (outer dynein arm docking complex subunit 3)
- DYNC2LI1 (dynein cytoplasmic 2 light intermediate chain 1)

Genes annotated directly: is active in, IBA | located in, ISS; IEA (4):
- CEP19 (centrosomal protein 19)
- CFAP20 (cilia and flagella associated protein 20)
- CFAP206 (cilia and flagella associated protein 206)
- SSNA1 (SS nuclear autoantigen 1)
